Kinase: ATM (ATM serine/threonine kinase)
Species: Homo sapiens
Database: KEA3, STRING.bind library
Content: physical partners from STRING

Interacting proteins (299):
A1BG-AS1, ABL1, ABRAXAS1, AP1B1, AP2B1, AP3B2, APBB1, APPL1, ASF1A, ATMIN, ATP23, ATR, ATRIP, AVEN, BABAM1, BABAM2, BARD1, BCL10, BIRC6, BIVM-ERCC5, BLM, BOLA2, BOLA2B, BRCA1, BRCA2,
BRCC3, BRIP1, CCAR2, CCNA1, CCNA2, CCNB1, CCNB2, CCNE1, CDCA2, CDK1, CDK14, CDK15, CDK16, CDK17, CDK18, CDK2, CDK3, CDK4, CDK6, CDKN3, CENPA, CENPV, CEP164, CETN2, CHEK1,
CHEK2, CLSPN, CT55, DCLRE1C, DMC1, DNA2, EP400, ERCC1, ERCC2, ERCC4, ERCC5, ERCC8, EXO1, FEN1, FOXO3, GEN1, H2AB1, H2AB2, H2AB3, H2AC1, H2AC11, H2AC12, H2AC13, H2AC15, H2AC16,
H2AC17, H2AC18, H2AC20, H2AC21, H2AC25, H2AC4, H2AC6, H2AC8, H2AJ, H2AX, H2AZ1, H2AZ2, H2BC1, H2BC11, H2BC12, H2BC12L, H2BC13, H2BC14, H2BC15, H2BC17, H2BC21, H2BC3, H2BC5, H2BC9, H3-3A,
H3-3B, H3-4, H3-5, H3-7, H3C1, H3C10, H3C11, H3C12, H3C13, H3C14, H3C15, H3C2, H3C3, H3C4, H3C6, H3C7, H3C8, H4C1, H4C11, H4C12, H4C13, H4C14, H4C15, H4C16, H4C2,
H4C3, H4C4, H4C5, H4C6, H4C7, H4C8, H4C9, HELZ, HELZ2, HERC2, HFE, HTATIP2, HUS1, HUS1B, IGHMBP2, IKBKG, KAT5, KAT6A, KAT6B, KAT7, KAT8, KDM1A, KDM4A, KDM4B, KHSRP,
LIG4, LRRK2, MAPK10, MAPK8, MCPH1, MDC1, MEIOB, MLH1, MLH3, MOV10, MOV10L1, MRE11, MSH2, MSH3, MSH4, MSH5, MSH6, MTOR, NBN, NFATC2IP, NHEJ1, NKX3-1, NOP53, NSD1, NSD2,
NSD3, NUSAP1, PALB2, PAXIP1, PAXX, PER3, PEX5, PHF21A, PI4KA, PI4KB, PIAS4, PIDD1, PIK3C2A, PIK3C2B, PIK3C2G, PIK3C3, PIK3CA, PIK3CB, PIK3CD, PIK3CG, PMS1, PMS2, POLD1, PPM1D, PRKDC,
PTPA, RAD1, RAD17, RAD23B, RAD50, RAD51, RAD51AP1, RAD51B, RAD51C, RAD51D, RAD52, RAD9A, RAD9B, RBBP8, RCOR1, RECQL, RECQL4, RECQL5, RFC2, RFC3, RFC4, RFC5, RHNO1, RIF1, RMI1,
RMI2, RNF168, RNF8, RPA1, RPA2, RPA3, RPA4, RPS6KA3, RTEL1, SETD2, SETX, SH3PXD2A, SH3PXD2B, SLF1, SLMAP, SMG1, STAMBPL1, STK11, STN1, SUMO1, SUMO2, SUMO3, SUMO4, SWSAP1, TCL1A,
TCL1B, TDRD3, TELO2, TEN1-CDK3, TERF1, TERF2, TIMELESS, TIPIN, TOP3A, TOP3B, TOPBP1, TP53BP1, TPT1, TRIM28, TRRAP, UBE2A, UBE2B, UBE2D1, UBE2D2, UBE2D3, UBE2D4, UBE2E1, UBE2E2, UBE2E3, UBE2I,
UBE2N, UBE2T, UBE2U, UBE2V2, UIMC1, UPF1, USP7, VAMP2, WRN, WWOX, XPA, XPC, XRCC1, XRCC2, XRCC3, XRCC4, XRCC5, XRCC6, YAP1, ZEB1, ZGRF1, ZNF148, ZNFX1, ZSWIM7
